GO term: cellular response to reactive nitrogen species
Species: Homo sapiens
Database: Gene Ontology annotations
Description: Any process that results in a change in state or activity of a cell (in terms of movement, secretion, enzyme production, gene expression, etc.) as a result of a reactive nitrogen species stimulus.
Identifier: GO:1902170
Parent terms: is a cellular response to nitrogen compound
Child terms with annotated genes: cellular response to nitric oxide (16)
Aspect: biological process
Evidence codes: IDA direct assay

Genes annotated directly (1):
- THAP4 (THAP domain containing 4): involved in, IDA PMID:30524950

Further genes annotated to more specific terms (16):
- AIFM1 (apoptosis inducing factor mitochondria associated 1)
- AQP1 (aquaporin 1 (Colton blood group))
- ATP5F1A (ATP synthase F1 subunit alpha)
- CCNA2 (cyclin A2)
- CDK2 (cyclin dependent kinase 2)
- CFLAR (CASP8 and FADD like apoptosis regulator)
- CRK (CRK proto-oncogene, adaptor protein)
- DPEP1 (dipeptidase 1)
- FOXO1 (forkhead box O1)
- GUCY1B1 (guanylate cyclase 1 soluble subunit beta 1)
- HNRNPD (heterogeneous nuclear ribonucleoprotein D)
- KCNC2 (potassium voltage-gated channel subfamily C member 2)
- MMP3 (matrix metallopeptidase 3)
- MTR (5-methyltetrahydrofolate-homocysteine methyltransferase)
- PTPN1 (protein tyrosine phosphatase non-receptor type 1)
- RASD1 (ras related dexamethasone induced 1)
